Organism: Homo sapiens
Source: DSigDB
Evidence: approved drug, PubChem bioassay activity

Targets (3):
- TDP1 (tyrosyl-DNA phosphodiesterase 1): Potency 7.4993 uM; Potency 8.1995 uM; Potency 9.2 uM; Potency 10.5931 uM
- MAPK1 (mitogen-activated protein kinase 1): Potency 25.1189 uM
- DRD2 (dopamine receptor D2)

Compound: zalcitabine
